# inflammatory bowel disease 30

Organism: Xenopus tropicalis
Source: Alliance of Genome Resources disease annotations
Evidence codes: IEA electronic annotation

An inflammatory bowel disease characterized by abdominal pain and watery or bloody diarrhea, with changes in the intestinal tract consistent with Crohn disease that has material basis in heterozygous mutation in the CARD8 gene on chromosome 19q13.33.

Associated genes (3):
- card8 (NACHT, LRR and PYD domains-containing protein 1b): implicated via orthology, IEA based on CARD8 (Hsa)
- LOC100487218 (uncharacterized LOC100487218): implicated via orthology, IEA based on CARD8 (Hsa)
- LOC116407562 (NACHT, LRR and PYD domains-containing protein 1b allele 3-like): implicated via orthology, IEA based on CARD8 (Hsa)

Identifier: DOID:0112154
Synonyms: CARD8-RELATED CONDITION; IBD30; inflammatory bowel disease (Crohn disease) 30
Parent terms: is a inflammatory bowel disease; is a autosomal dominant disease
